microRNA set: cardiac ventricle morphogenesis
Species: Mus musculus
Database: miEAA, miRPathDB GO Biological process mature

microRNAs (12):
mmu-miR-135a-5p, mmu-miR-135b-5p, mmu-miR-211-5p, mmu-miR-23a-3p, mmu-miR-23b-3p, mmu-miR-34c-5p, mmu-miR-449a-5p, mmu-miR-449b, mmu-miR-449c-5p, mmu-miR-511-5p, mmu-miR-532-5p, mmu-miR-582-5p
